HIP1R
Homo sapiens, miEAA, miRTarBase mature

microRNAs (6):
- hsa-miR-128-3p
- hsa-miR-23a-3p
- hsa-miR-27b-3p
- hsa-miR-335-5p
- hsa-miR-493-5p
- hsa-miR-92a-3p
